microRNA set: MYO9B
Species: Homo sapiens
Database: miEAA, NPInter mature

microRNAs (9):
- hsa-miR-1200
- hsa-miR-449b-3p
- hsa-miR-4302
- hsa-miR-149-3p
- hsa-miR-335-3p
- hsa-miR-542-3p
- hsa-miR-1275
- hsa-miR-93-3p
- hsa-miR-602
